# UGACAUC

Organism: Homo sapiens
Source: miEAA, miRBase Seed family mature

microRNAs (1):
- hsa-miR-489-3p
